ARHGEF15 (Homo sapiens): relations recorded in MSigDB transcription factor motif sets

ARHGEF15 has its expression controlled by ETS2; ITGAL; MEF2A; NRF1; PAX4; PITX2; SPI1; STAT1; VDR.